microRNA set: cell-cell contact zone (GO:0044291)
Species: Rattus norvegicus
Database: miEAA, GO Annotations indirect mature

microRNAs (2):
rno-miR-1-3p rno-miR-21-5p
